carbachol
Homo sapiens, Harmonizome dataset GeneRIF Biological Term Annotations

An ammonium salt that has formula C6H15N2O2.Cl. (Chemical Entities of Biological Interest Ontology, CHEBI_3385)

Set type: biological term
Association: gene-biological term associations from literature-supported statements describing functions of genes
Measurement: association by literature curation

Genes (15):
- CFTR (CF transmembrane conductance regulator)
- CHRM1 (cholinergic receptor muscarinic 1)
- CHRM2 (cholinergic receptor muscarinic 2)
- CHRM3 (cholinergic receptor muscarinic 3)
- EGF (epidermal growth factor)
- LACRT (lacritin)
- MAPK1 (mitogen-activated protein kinase 1)
- MAPK3 (mitogen-activated protein kinase 3)
- MUC17 (mucin 17, cell surface associated)
- PLCG1 (phospholipase C gamma 1)
- PTK2 (protein tyrosine kinase 2)
- RIC8B (RIC8 guanine nucleotide exchange factor B)
- SLC9A3 (solute carrier family 9 member A3)
- TAOK2 (TAO kinase 2)
- TGFB2 (transforming growth factor beta 2)
